hsa-miR-940
Homo sapiens, Harmonizome dataset MiRTarBase microRNA Targets

microRNA 940. microRNAs (miRNAs) are short (20-24 nt) non-coding RNAs that are involved in post-transcriptional regulation of gene expression in multicellular organisms by affecting both the stability and translation of mRNAs. miRNAs are transcribed by RNA polymerase II as part of capped and polyadenylated primary transcripts (pri-miRNAs) that can be either protein-coding or non-coding. The primary transcript is cleaved by the Drosha ribonuclease III enzyme to produce an approximately 70-nt stem-loop precursor miRNA (pre-miRNA), which is further cleaved by the cytoplasmic Dicer ribonuclease to generate the mature miRNA and antisense miRNA star (miRNA*) products. The mature miRNA is incorporated into a RNA-induced silencing complex (RISC), which recognizes target mRNAs through imperfect base pairing with the miRNA and most commonly results in translational inhibition or destabilization of the target mRNA. The RefSeq represents the predicted microRNA stem-loop. [provided by RefSeq, Sep 2009] (NCBI Entrez Gene Database, 100126328)

Link: http://mirtarbase.mbc.nctu.edu.tw/php/detail.php?mirtid=MIRT036586
Set type: microRNA
Association: target gene-microRNA associations from low-throughput or high-throughput microRNA targeting studies
Measurement: association by data aggregation

Genes (48):
- ANP32A (acidic nuclear phosphoprotein 32 family member A)
- BRD2 (bromodomain containing 2)
- CTBP1 (C-terminal binding protein 1)
- EPHA2 (EPH receptor A2)
- FAN1 (FANCD2 and FANCI associated nuclease 1)
- FOXC1 (forkhead box C1)
- FZD7 (frizzled class receptor 7)
- GLYCTK (glycerate kinase)
- H2AC18 (H2A clustered histone 18)
- H2AC8 (H2A clustered histone 8)
- HNRNPR (heterogeneous nuclear ribonucleoprotein R)
- HSPA1B (heat shock protein family A (Hsp70) member 1B)
- IL17RC (interleukin 17 receptor C)
- ILF2 (interleukin enhancer binding factor 2)
- IPO4 (importin 4)
- KHSRP (KH-type splicing regulatory protein)
- KIAA1671 (KIAA1671)
- KMT2C (lysine methyltransferase 2C)
- KSR2 (kinase suppressor of ras 2)
- LRP6 (LDL receptor related protein 6)
- NDUFS2 (NADH:ubiquinone oxidoreductase core subunit S2)
- PEDS1-UBE2V1 (PEDS1-UBE2V1 readthrough)
- PGAP6 (post-GPI attachment to proteins 6)
- PIEZO1 (piezo type mechanosensitive ion channel component 1 (Er blood group))
- PIM3 (Pim-3 proto-oncogene, serine/threonine kinase)
- PPP1CC (protein phosphatase 1 catalytic subunit gamma)
- PSMD11 (proteasome 26S subunit, non-ATPase 11)
- PSMG1 (proteasome assembly chaperone 1)
- PYCR1 (pyrroline-5-carboxylate reductase 1)
- RAPGEF6 (Rap guanine nucleotide exchange factor 6)
- RPAIN (RPA interacting protein)
- RPL7A (ribosomal protein L7a)
- RPS2 (ribosomal protein S2)
- RRP1B (ribosomal RNA processing 1B)
- SHMT2 (serine hydroxymethyltransferase 2)
- STEAP2 (STEAP2 metalloreductase)
- STK40 (serine/threonine kinase 40)
- SYMPK (symplekin scaffold protein)
- TBC1D9B (TBC1 domain family member 9B)
- TNFRSF10B (TNF receptor superfamily member 10b)
- TPM4 (tropomyosin 4)
- TUB (TUB bipartite transcription factor)
- TUBA1C (tubulin alpha 1c)
- UACA (uveal autoantigen with coiled-coil domains and ankyrin repeats)
- UNC45A (unc-45 myosin chaperone A)
- VPS37B (VPS37B subunit of ESCRT-I)
- WASF2 (WASP family member 2)
- ZNF77 (zinc finger protein 77)
